Gene set: PMC3568013-1471-2105-13-128-S4.xls-NME2-BioGRID References 1 NME2
Species: Homo sapiens
Database: Enrichr library Rummagene transcription factors
Study: PMC3568013
Set type: gene sets mined from supplementary tables of open-access papers
Resource: https://rummagene.com/

Genes (26):
PSMA7, PDIA6, HERC6, PSMA2, EPPK1, ATIC, PCLAF, LYZ, PPP1R8, NME1, ACLY, KIF5B, VIM, HTR1B, SVIL, NME2, NME1-NME2, RPL38, HERC3, RUVBL2, PPP1R7, NME2P1, NME3, POLR2H, DYNC1H1,
STIP1
